# glycine encephalopathy 2

Organism: Caenorhabditis elegans
Source: Alliance of Genome Resources disease annotations
Evidence codes: IEA electronic annotation

A glycine encephalopathy that has material basis in homozygous or compound heterozygous mutation in the AMT gene, which encodes a member of the glycine cleavage system (protein T), on chromosome 3p21.

Associated genes (1):
- gcst-1 (Aminomethyltransferase): implicated via orthology, IEA based on AMT (Hsa)

Identifier: DOID:0061001
Synonyms: GCE2
Parent terms: is a glycine encephalopathy
